GO term: regulation of cell cycle
Species: Canis lupus familiaris
Database: Gene Ontology annotations
Description: Any process that modulates the rate or extent of progression through the cell cycle.
Identifier: GO:0051726
Synonyms: cell cycle modulation; cell cycle regulation; control of cell cycle progression; modulation of cell cycle progression; regulation of cell cycle progression; regulation of progression through cell cycle
Parent terms: is a regulation of cellular process
Regulates: regulates cell cycle
Child terms with annotated genes: regulation of mitotic cell cycle (268); regulation of cell cycle process (417); negative regulation of cell cycle (198); positive regulation of cell cycle (163); regulation of meiotic cell cycle (30)
Aspect: biological process
Further genes annotated only to more specific terms: 473
Evidence codes: IBA biological aspect of ancestor; IEA electronic annotation; ISS sequence or structural similarity

Genes annotated directly (3):
- COPS5 (COP9 signalosome subunit 5): involved in, IBA
- GADD45A (growth arrest and DNA damage inducible alpha): involved in, IEA; IBA
- LEP (leptin): involved in, IEA; ISS

Genes annotated directly: involved in, IEA (107):
- SGF29 (SAGA complex associated factor 29)
- DOT1L (DOT1 like histone lysine methyltransferase)
- CDK17 (cyclin dependent kinase 17)
- CDK8 (cyclin dependent kinase 8)
- ACTR5 (actin related protein 5)
- FZD9 (frizzled class receptor 9)
- INHA (inhibin subunit alpha)
- A0A8I3PHF5
- ABL1 (ABL proto-oncogene 1, non-receptor tyrosine kinase)
- MYOG (myogenin)
- FIGNL1 (fidgetin like 1)
- YY1 (YY1 transcription factor)
- FOXE3 (forkhead box E3)
- MBIP (MAP3K12 binding inhibitory protein 1)
- CABLES1 (Cdk5 and Abl enzyme substrate 1)
- CDK12 (cyclin dependent kinase 12)
- BOP1 (BOP1 ribosomal biogenesis factor)
- ING3 (inhibitor of growth family member 3)
- PTPRC (protein tyrosine phosphatase receptor type C)
- MDM2 (MDM2 proto-oncogene)
- CDKL1 (cyclin dependent kinase like 1)
- CCNF (cyclin F)
- INO80 (INO80 complex ATPase subunit)
- INO80E (INO80 complex subunit E)
- ZNF703 (zinc finger protein 703)
- MBTD1 (mbt domain containing 1)
- RAB11FIP4 (RAB11 family interacting protein 4)
- CDKN1C (cyclin dependent kinase inhibitor 1C)
- MORF4L2 (mortality factor 4 like 2)
- RUVBL1 (RuvB like AAA ATPase 1)
- CDK14 (cyclin dependent kinase 14)
- RB1 (RB transcriptional corepressor 1)
- KAT2A (lysine acetyltransferase 2A)
- RGCC (regulator of cell cycle)
- RNF112 (ring finger protein 112)
- CDKN1A (cyclin dependent kinase inhibitor 1A)
- NUPR2 (nuclear protein 2, transcriptional regulator)
- ACTR8 (actin related protein 8)
- CSNK2A2 (casein kinase 2 alpha 2)
- ZZZ3 (zinc finger ZZ-type containing 3)
- ZBTB49 (zinc finger and BTB domain containing 49)
- NFRKB (nuclear factor related to kappaB binding protein)
- CDKL5 (cyclin dependent kinase like 5)
- EP400 (E1A binding protein p400)
- CDKL2 (cyclin dependent kinase like 2)
- INO80C (INO80 complex subunit C)
- TADA2A (transcriptional adaptor 2A)
- NOP53 (NOP53 ribosome biogenesis factor)
- KAT2B (lysine acetyltransferase 2B)
- MOK (MOK protein kinase)
- TRNP1 (TMF1 regulated nuclear protein 1)
- LOC120285835 (F-box and WD repeat domain containing 12-like)
- UHMK1 (U2AF homology motif kinase 1)
- USP16 (ubiquitin specific peptidase 16)
- TFPT (TCF3 fusion partner)
- INO80D (INO80 complex subunit D)
- NF2 (NF2, moesin-ezrin-radixin like (MERLIN) tumor suppressor)
- CDKL4 (cyclin dependent kinase like 4)
- CDK19 (cyclin dependent kinase 19)
- STAT3 (signal transducer and activator of transcription 3)
- WDR12 (WD repeat domain 12)
- TFDP1 (transcription factor Dp-1)
- ATM (ATM serine/threonine kinase)
- BRD8 (bromodomain containing 8)
- PHACTR4 (phosphatase and actin regulator 4)
- DR1 (down-regulator of transcription 1)
- KAT7 (lysine acetyltransferase 7)
- RBL2 (RB transcriptional corepressor like 2)
- CDKN2C (cyclin dependent kinase inhibitor 2C)
- YEATS2 (YEATS domain containing 2)
- KAT14 (lysine acetyltransferase 14)
- RBL1 (RB transcriptional corepressor like 1)
- CDKL3 (cyclin dependent kinase like 3)
- ADARB1 (adenosine deaminase RNA specific B1)
- XIAP (X-linked inhibitor of apoptosis)
- FAP (fibroblast activation protein alpha)
- CDK18 (cyclin dependent kinase 18)
- PPM1G (protein phosphatase, Mg2+/Mn2+ dependent 1G)
- EPC2 (enhancer of polycomb homolog 2)
- TFDP2 (transcription factor Dp-2)
- GAS1 (growth arrest specific 1)
- INO80B (INO80 complex subunit B)
- CDK11 (cyclin dependent kinase 11)
- POU4F1 (POU class 4 homeobox 1)
- VPS72 (vacuolar protein sorting 72 homolog)
- MDM4 (MDM4 regulator of p53)
- ING5 (inhibitor of growth family member 5)
- KHDRBS1 (KH RNA binding domain containing, signal transduction associated 1)
- CCNK (cyclin K)
- CDKN1B (cyclin dependent kinase inhibitor 1B)
- MRFAP1L2
- IRF1 (interferon regulatory factor 1)
- SMIM22 (small integral membrane protein 22)
- CDK15 (cyclin dependent kinase 15)
- GADD45G (growth arrest and DNA damage inducible gamma)
- PCLAF (PCNA clamp associated factor)
- PRR11 (proline rich 11)
- MRGBP (MRG domain binding protein)
- CDK13 (cyclin dependent kinase 13)
- RUVBL2 (RuvB like AAA ATPase 2)
- UHRF2 (ubiquitin like with PHD and ring finger domains 2)
- CABLES2 (Cdk5 and Abl enzyme substrate 2)
- CDK9 (cyclin dependent kinase 9)
- GADD45B (growth arrest and DNA damage inducible beta)
- DMAP1 (DNA methyltransferase 1 associated protein 1)
- PRKACA (protein kinase cAMP-activated catalytic subunit alpha)
- DTL (denticleless E3 ubiquitin protein ligase homolog)

Genes annotated directly: involved in, IBA; IEA (15):
- JUND (JunD proto-oncogene, AP-1 transcription factor subunit)
- LIN9 (lin-9 DREAM MuvB core complex component)
- TXLNG (taxilin gamma)
- TSC2 (TSC complex subunit 2)
- BIRC3 (baculoviral IAP repeat containing 3)
- CSNK2A1 (casein kinase 2 alpha 1)
- PTEN (phosphatase and tensin homolog)
- JUNB (JunB proto-oncogene, AP-1 transcription factor subunit)
- FYRD1 (FYRN and FYRC domains INO80 complex interactor 1)
- LOC119868776 (gamma-taxilin-like)
- BIRC2 (baculoviral IAP repeat containing 2)
- BIRC7 (baculoviral IAP repeat containing 7)
- GPER1 (G protein-coupled estrogen receptor 1)
- TSC1 (TSC complex subunit 1)
- JUN (Jun proto-oncogene, AP-1 transcription factor subunit)
